Organism: Homo sapiens
Source: Probes & Drugs

Targets (4):
- AMPC: biochemical pActivity 5.0
- KMT2A (lysine methyltransferase 2A): biochemical pActivity 4.65
- MAPK1 (mitogen-activated protein kinase 1): biochemical pActivity 4.6
- MEN1 (menin 1): biochemical pActivity 4.65

Compound: WAY-330038
